Gene set: gastrulation
Species: Homo sapiens
Database: Harmonizome dataset GO Biological Process Annotations 2025
Description: A complex and coordinated series of cellular movements that occurs at the end of cleavage during embryonic development of most animals. The details of gastrulation vary from species to species, but usually result in the formation of the three primary germ layers, ectoderm, mesoderm and endoderm. (Gene Ontology, GO_0007369)
Link: http://amigo.geneontology.org/amigo/term/GO:0007369
Set type: biological process
Association: gene-biological process associations from curated gene annotations
Measurement: association by literature curation

Genes (18):
APELA, CER1, EOMES, FGF8, GPC3, GSC, LHX1, LMBRD1, MEGF8, MESP1, MIXL1, MKKS, NPHP3, NR4A3, SMAD2, TASOR, UGDH, WNT8B
